ZNF524 (Homo sapiens): relations recorded in curated interaction databases

ZNF524 interacts with ADNP (IntAct/BioGRID) [PMID 26186194, 28514442, 33961781]; C1QBP (IntAct/BioGRID) [PMID 26186194, 28514442, 33961781]; CARD10 (IntAct/BioGRID) [PMID 32296183]; CCL8 (IntAct) [PMID 33179750]; CHD4 (IntAct/BioGRID) [PMID 26186194, 28514442, 33961781]; CHMP1A (IntAct/BioGRID) [PMID 26186194, 28514442, 33961781]; DDX27 (BioGRID) [PMID 33961781]; DDX31 (BioGRID) [PMID 33961781]; DDX50 (BioGRID) [PMID 33961781]; DHX30 (BioGRID) [PMID 33961781]; DHX57 (BioGRID) [PMID 33961781]; EZH2 (BioGRID) [PMID 27634302]; FASTKD2 (BioGRID) [PMID 33961781]; FTSJ3 (BioGRID) [PMID 33961781]; GOLGA2 (IntAct/BioGRID) [PMID 32296183]; GOLGA6L9 (IntAct/BioGRID) [PMID 32296183]; GRN (IntAct) [PMID 32814053]; GSE1 (BioGRID) [PMID 33961781]; GTPBP4 (BioGRID) [PMID 33961781]; IL31 (IntAct) [PMID 33179750]; IL33 (IntAct) [PMID 33179750]; IPO8 (BioGRID) [PMID 33961781]; KBTBD6 (BioGRID) [PMID 33961781]; KBTBD7 (BioGRID) [PMID 33961781]; KIF1B (IntAct) [PMID 32814053].
ZNF524 interacts with KRTAP1-1 (IntAct/BioGRID) [PMID 32296183]; KRTAP10-7 (IntAct/BioGRID) [PMID 32296183]; KRTAP10-8 (IntAct/BioGRID) [PMID 32296183]; KRTAP10-9 (IntAct/BioGRID) [PMID 32296183]; KRTAP2-3 (BioGRID) [PMID 32296183]; KRTAP2-4 (IntAct/BioGRID) [PMID 32296183]; LBR (BioGRID) [PMID 33961781]; LTA (IntAct) [PMID 33179750]; MAK16 (BioGRID) [PMID 33961781]; MDFI (IntAct/BioGRID) [PMID 32296183]; MEPCE (BioGRID) [PMID 33961781]; NANOG (BioGRID) [PMID 26687479]; PICK1 (IntAct/BioGRID) [PMID 32296183]; PKN2 (BioGRID) [PMID 33961781]; POLDIP2 (BioGRID) [PMID 33961781]; RBM19 (BioGRID) [PMID 33961781]; RCOR1 (BioGRID) [PMID 33961781]; RNF11 (IntAct) [PMID 32814053]; RPL10A (BioGRID) [PMID 33961781]; RSL24D1 (BioGRID) [PMID 33961781]; SERTAD2 (IntAct/BioGRID) [PMID 32296183]; SPRED1 (IntAct) [PMID 32814053]; SS18L2 (BioGRID) [PMID 33961781]; SURF6 (BioGRID) [PMID 33961781]; THG1L (IntAct/BioGRID) [PMID 26186194, 28514442, 33961781].
ZNF524 interacts with TLE5 (IntAct/BioGRID) [PMID 32296183]; TSPYL2 (IntAct/BioGRID) [PMID 32296183]; TWNK (BioGRID) [PMID 33961781]; VRK3 (IntAct/BioGRID) [PMID 26186194, 28514442, 33961781]; WFS1 (IntAct) [PMID 32814053]; YY1AP1 (IntAct/BioGRID) [PMID 26186194, 28514442, 33961781]; ZC4H2 (IntAct/BioGRID) [PMID 25416956]; ZNF317 (IntAct/BioGRID) [PMID 32296183]; ZNF526 (IntAct/BioGRID) [PMID 32296183]; ZNF579 (BioGRID) [PMID 33961781]; ZNF638 (BioGRID) [PMID 33961781]; ZNF71 (IntAct/BioGRID) [PMID 32296183]; ZNF835 (IntAct/BioGRID) [PMID 32296183]; ZNF837 (IntAct/BioGRID) [PMID 32296183].